# mitochondrial outer membrane translocase complex assembly

Organism: Mus musculus
Source: Gene Ontology annotations
Aspect: biological process
Evidence codes: IBA biological aspect of ancestor

The aggregation, arrangement and bonding together of a set of components to form a mitochondrial outer membrane translocase complex.

Genes annotated directly (3):
- Mtx1 (metaxin 1): involved in, IBA
- Mtx2 (metaxin 2): involved in, IBA
- Mtx3 (metaxin 3): involved in, IBA

Identifier: GO:0070096
Synonyms: mitochondrion outer membrane translocase complex assembly; TOM complex assembly
Parent terms: is a protein-containing complex assembly; part of outer mitochondrial membrane organization
